# swimming behavior

Organism: Danio rerio
Source: Gene Ontology annotations
Aspect: biological process
Evidence codes: IGI genetic interaction; IMP mutant phenotype

The response to external or internal stimuli that results in the locomotory process of swimming. Swimming is the self-propelled movement of an organism through the water.

Genes annotated directly (91):
- abcd1 (ATP binding cassette subfamily D member 1): acts upstream of or within, IMP PMID:33690217 | involved in, IMP PMID:28911205
- abhd12 (abhydrolase domain containing 12, lysophospholipase): acts upstream of or within, IMP PMID:27890673
- adgrg1 (adhesion G protein-coupled receptor G1): acts upstream of or within, IMP PMID:37175447
- arhgef10 (Rho guanine nucleotide exchange factor 10): acts upstream of or within, IMP PMID:35078560
- asmt (acetylserotonin O-methyltransferase): acts upstream of or within, IMP PMID:40332753
- atm (ATM serine/threonine kinase): acts upstream of or within, IMP PMID:35203601
- atoh7 (atonal bHLH transcription factor 7): acts upstream of or within, IMP PMID:23781175
- bcas3 (BCAS3 microtubule associated cell migration factor): acts upstream of or within, IMP PMID:40481608
- brsk2b (BR serine/threonine kinase 2b): acts upstream of or within, IGI with ZFIN:ZDB-GENO-240923-1 PMID:38003696
- ca10a (carbonic anhydrase 10 (inactive)a): acts upstream of or within, IMP PMID:26218428
- ca10b (carbonic anhydrase 10 (inactive)b): acts upstream of or within, IMP PMID:26218428
- ca6 (carbonic anhydrase 6): acts upstream of or within, IMP PMID:29230365
- ca8 (carbonic anhydrase 8 (inactive)): acts upstream of or within, IMP PMID:23087022
- cacna1ab (calcium voltage-gated channel subunit alpha1 Ab): acts upstream of or within, IMP PMID:22490555
- cald1a (caldesmon 1a): acts upstream of or within, IGI with ZFIN:ZDB-GENO-240628-6 PMID:37262948; IMP PMID:37262948
- cald1b (caldesmon 1b): acts upstream of or within, IGI with ZFIN:ZDB-GENO-240628-6 PMID:37262948
- cln5 (CLN5 lysosomal BMP synthase): acts upstream of or within, IMP PMID:35681535
- cpsf6 (cleavage and polyadenylation specific factor 6): acts upstream of or within, IMP PMID:36800428
- crhr1 (corticotropin releasing hormone receptor 1): acts upstream of or within, IMP PMID:39956313
- csf1ra (colony stimulating factor 1 receptor, a): acts upstream of or within, IMP PMID:33725575; IMP PMID:35713703
- cyp20a1 (cytochrome P450 family 20 subfamily A member 1): acts upstream of or within, IMP PMID:34903767
- dagla (diacylglycerol lipase, alpha): acts upstream of or within, IMP PMID:27623930
- dbx2 (developing brain homeobox 2): acts upstream of or within, IMP PMID:26056227
- depdc5 (DEP domain containing 5, GATOR1 subcomplex subunit): acts upstream of or within, IMP PMID:29761115
- dnmt3ab (DNA methyltransferase 3 alpha b): acts upstream of or within, IGI with ZFIN:ZDB-CRISPR-210927-2, ZFIN:ZDB-GENO-221216-1 PMID:33478487
- esr1 (estrogen receptor 1): acts upstream of or within, IMP PMID:39159765
- esr2b (estrogen receptor 2b): acts upstream of or within, IMP PMID:39159765
- fcsk (fucose kinase): acts upstream of or within, IMP PMID:40049660
- foxp2 (forkhead box P2): acts upstream of or within, IMP PMID:34650032
- gars1 (glycyl-tRNA synthetase 1): acts upstream of or within, IMP PMID:35356895
- gba1 (glucosylceramidase beta 1): acts upstream of or within, IGI with ZFIN:ZDB-GENO-230607-2 PMID:35315333; IMP PMID:35315333
- gch1 (GTP cyclohydrolase 1): acts upstream of or within, IMP PMID:34876467
- gdpd5a (glycerophosphodiester phosphodiesterase domain containing 5a): acts upstream of or within, IMP PMID:29203233
- gnb5a (G protein subunit beta 5a): acts upstream of or within, IGI with ZFIN:ZDB-GENO-161202-14 PMID:27523599
- gper1 (G protein-coupled estrogen receptor 1): acts upstream of or within, IMP PMID:39159765
- gpx3 (glutathione peroxidase 3): acts upstream of or within, IMP PMID:35042540
- grin2aa (glutamate ionotropic receptor NMDA type subunit 2A a): acts upstream of or within, IGI with ZFIN:ZDB-GENO-260130-6 PMID:40664506; IMP PMID:40664506
- grin2ab (glutamate ionotropic receptor NMDA type subunit 2A b): acts upstream of or within, IGI with ZFIN:ZDB-GENO-260130-6 PMID:40664506; IMP PMID:40664506
- hcn2b (hyperpolarization activated cyclic nucleotide gated potassium and sodium channel 2b): acts upstream of or within, IMP PMID:34768904; IMP PMID:40962048
- hdac10 (histone deacetylase 10): acts upstream of or within, IGI with ZFIN:ZDB-GENO-230613-15 PMID:34268305
- ints11 (integrator complex subunit 11): acts upstream of or within, IMP PMID:41837557
- kif2a (kinesin family member 2a): acts upstream of or within, IMP PMID:34404749
- klc2 (kinesin light chain 2): acts upstream of or within, IMP PMID:26385635
- klhl13 (kelch like family member 13): acts upstream of or within, IMP PMID:41159445
- klhl41a (kelch like family member 41a): acts upstream of or within, IGI with ZFIN:ZDB-MRPHLNO-140213-5, ZFIN:ZDB-MRPHLNO-140213-7 PMID:30986853; IGI with ZFIN:ZDB-MRPHLNO-140213-5, ZFIN:ZDB-MRPHLNO-140213-7, ZFIN:ZDB-MRPHLNO-210623-1 PMID:30986853
- klhl41b (kelch like family member 41b): acts upstream of or within, IGI with ZFIN:ZDB-MRPHLNO-140213-5, ZFIN:ZDB-MRPHLNO-140213-7 PMID:30986853; IGI with ZFIN:ZDB-MRPHLNO-140213-5, ZFIN:ZDB-MRPHLNO-140213-7, ZFIN:ZDB-MRPHLNO-210623-1 PMID:30986853
- lars1b (leucyl-tRNA synthetase 1b): acts upstream of or within, IMP PMID:33863987
- lbx1a (ladybird homeobox 1a): acts upstream of or within, IMP PMID:41440000
- lbx1b (ladybird homeobox 1b): acts upstream of or within, IMP PMID:41440000
- lsm7 (LSM7 homolog, U6 small nuclear RNA and mRNA degradation associated): acts upstream of or within, IMP PMID:35047835
- maoa (monoamine oxidase a): acts upstream of or within, IMP PMID:34881779
- mgat1a (alpha-1,3-mannosyl-glycoprotein 2-beta-N-acetylglucosaminyltransferase a): acts upstream of or within, IMP PMID:41181636
- mgat1b (alpha-1,3-mannosyl-glycoprotein 2-beta-N-acetylglucosaminyltransferase b): acts upstream of or within, IMP PMID:39189261; IMP PMID:41181636
- micall2b (mical-like 2b): acts upstream of or within, IMP PMID:28416812
- myo9ab (myosin IXAb): acts upstream of or within, IGI with ZFIN:ZDB-MRPHLNO-161010-1, ZFIN:ZDB-MRPHLNO-161010-2 PMID:29462312
- naxd (NAD(P)HX dehydratase): acts upstream of or within, IMP PMID:41621837
- nexmifa (neurite extension and migration factor a): acts upstream of or within, IMP PMID:35431796
- ngly1 (N-glycanase 1): acts upstream of or within, IMP PMID:35769264
- nrap (nebulin-related anchoring protein): acts upstream of or within, IGI with ZFIN:ZDB-MRPHLNO-140213-5, ZFIN:ZDB-MRPHLNO-140213-7, ZFIN:ZDB-MRPHLNO-210623-1 PMID:30986853; IMP PMID:30986853
- nup50 (nucleoporin 50): acts upstream of or within, IMP PMID:36670122
- nus1 (NUS1 dehydrodolichyl diphosphate synthase subunit): acts upstream of or within, IMP PMID:33731878
- otofb (otoferlin b): acts upstream of or within, IMP PMID:33979209
- oxt (oxytocin): acts upstream of or within positive effect, IMP PMID:31358991
- panx1b (pannexin 1b): acts upstream of or within, IMP PMID:34769181
- park7 (parkinson protein 7): acts upstream of or within, IMP PMID:32859696
- pnpo (pyridoxamine 5'-phosphate oxidase): involved in, IMP PMID:31759955
- psen1 (presenilin 1): acts upstream of or within, IMP PMID:23345232
- pth2 (parathyroid hormone 2): acts upstream of or within, IMP PMID:35243231
- reep1 (receptor accessory protein 1): acts upstream of or within, IMP PMID:36834939
- rmc1 (regulator of MON1-CCZ1): acts upstream of or within, IMP PMID:37216550
- samhd1a (SAM domain and HD domain 1a): acts upstream of or within, IMP PMID:36949945
- sash1a (SAM and SH3 domain containing 1a): acts upstream of or within, IMP PMID:37741309
- scd (stearoyl-CoA desaturase (delta-9-desaturase)): acts upstream of or within, IGI with ZFIN:ZDB-CRISPR-220111-5, ZFIN:ZDB-CRISPR-220111-6, ZFIN:ZDB-CRISPR-220111-7, ZFIN:ZDB-CRISPR-220111-8 PMID:33690217
- scdb (stearoyl-CoA desaturase b): acts upstream of or within, IGI with ZFIN:ZDB-CRISPR-220111-5, ZFIN:ZDB-CRISPR-220111-6, ZFIN:ZDB-CRISPR-220111-7, ZFIN:ZDB-CRISPR-220111-8 PMID:33690217
- scn1lab (sodium channel, voltage-gated, type I like, alpha b): acts upstream of or within, IMP PMID:24002024
- selenon (selenoprotein N): acts upstream of or within, IMP PMID:40087793
- shank3b (SH3 and multiple ankyrin repeat domains 3b): acts upstream of or within, IGI with ZFIN:ZDB-GENO-240919-1 PMID:37868296; IGI with ZFIN:ZDB-GENO-240919-2 PMID:37868296
- sigmar1 (sigma receptor chaperone 1): acts upstream of or within, IMP PMID:34681705
- sirt2 (sirtuin 2 (silent mating type information regulation 2, homolog) 2 (S. cerevisiae)): acts upstream of or within, IGI with ZFIN:ZDB-GENO-230613-15 PMID:34268305
- slc18a2 (solute carrier family 18 member 2): acts upstream of or within, IMP PMID:26801555; IMP PMID:34403568; IMP PMID:34986152
- slc26a2 (solute carrier family 26 member 2): acts upstream of or within, IMP PMID:26375458
- spast (spastin): acts upstream of or within, IMP PMID:39334479
- sv2a (synaptic vesicle glycoprotein 2A): acts upstream of or within, IMP PMID:35686059
- syngap1b (synaptic Ras GTPase activating protein 1b): acts upstream of or within, IGI with ZFIN:ZDB-MRPHLNO-150925-4, ZFIN:ZDB-MRPHLNO-150928-10 PMID:25882707; IMP PMID:25882707
- tango2 (transport and golgi organization 2 homolog (Drosophila)): acts upstream of or within, IMP PMID:36261532
- tcap (titin-cap (telethonin)): acts upstream of or within, IMP PMID:35372370
- uba5 (ubiquitin-like modifier activating enzyme 5): acts upstream of or within, IMP PMID:38046095
- wfs1a (Wolfram syndrome 1a (wolframin)): acts upstream of or within, IGI with ZFIN:ZDB-GENO-231020-1 PMID:35138910
- wfs1b (Wolfram syndrome 1b (wolframin)): acts upstream of or within, IGI with ZFIN:ZDB-GENO-231020-1 PMID:35138910
- zc4h2 (zinc finger, C4H2 domain containing): acts upstream of or within, IMP PMID:36250278
- zfhx4 (zinc finger homeobox 4): acts upstream of or within, IMP PMID:40367947

Identifier: GO:0036269
Synonyms: swimming behaviour
Parent terms: is a locomotory behavior
